DNA recombination (GO:0006310)
Caenorhabditis elegans, WormEnrichr library GO Biological Process AutoRIF Predicted zscore

Set type: genes predicted for the term from their co-expression with genes already linked to it

Genes (200):
ZC317.7, gla-3, smgl-2, sqv-5, har-2, C08H9.16, polq-1, oops-1, daf-18, asps-1, T12C9.7, W06B4.1, alg-5, sin-3, ctf-4, swah-1, pash-1, ztf-8, nmy-2, fem-3, klp-19, F52B5.2, F52C6.3, ints-7, set-24,
snpc-1.2, hcp-4, icp-1, klc-1, C50F2.2, K09E3.7, C16C8.12, athp-2, R119.1, ima-1, tim-1, nemp-1, mip-1, sun-1, deps-1, dscc-1, sep-1, rod-1, atx-3, ints-2, H04D03.2, W03C9.2, C27F2.7, hpr-17, Y37H2A.18,
htp-3, wee-1.3, duo-3, scc-1, rsa-2, pold-1, D1044.6, orc-4, msh-6, glp-1, mre-11, sumv-1, mip-2, K11H3.4, ntl-2.2, xnd-1, pig-1, T13F2.6, C49F5.6, syp-5, C06A5.8, plk-1, B0001.2, wdr-5.3, lin-54,
hrpk-2, xpf-1, cyk-4, C50B6.3, K12D12.5, gld-3, clk-2, lotr-1, smc-5, F57C9.4, F46B6.5, drsh-1, dom-3, cdt-2, set-14, cpg-4, rtel-1, T07C4.3, msh-2, bath-30, C13G5.2, nse-1, cdc-25.1, hcp-2, brf-1,
spd-2, npp-10, zim-3, R06C7.2, cpb-3, C16C8.16, spd-5, ints-4, msh-5, hpo-40, smc-6, tdpt-1, C50E3.5, mes-4, nop-1, citk-2, F35G12.5, cep-1, zif-1, dog-1, fbxa-206, smc-4, hcp-1, C30G12.6, rad-54.L,
set-5, inx-22, rnp-8, aap-1, hira-1, heri-1, eri-1, egg-3, ythc-2, isw-1, puf-8, him-1, wago-1, glh-3, gei-14, ztf-1, memi-2, npp-14, memi-1, fsn-1, F26G1.1, nos-1, F26A1.1, ZK809.5, lex-1,
F55A11.4, cas-2, T26A5.2, duo-1, exo-1, nefr-1, zyg-9, C28A5.1, dna-2, npp-15, rcor-1, nfx-1, dsb-2, usp-48, mut-7, W05F2.6, bath-2, hsr-9, pid-5, ZK973.1, rad-51, gon-4, hop-1, rpap-2, rad-50,
rmh-1, T05F1.2, Y50D4A.1, egc-2, snpc-4, inx-14, cec-10, tcab-1, mbtr-1, mcm-10, F33G12.3, apc-1, herd-1, T24D1.2, C08F8.3, rga-3, F56D2.2, ani-1, usp-46, H31G24.3, orc-1, pole-1, ari-1.4, Y43E12A.3, ani-2
